UDP-sugar diphosphatase activity
Sus scrofa, Gene Ontology annotations

Catalysis of the reaction: UDP-sugar + H2O = UMP + sugar 1-phosphate.

Identifier: GO:0008768
Parent terms: is a pyrophosphatase activity
Aspect: molecular function
Evidence codes: IBA biological aspect of ancestor; IDA direct assay; IEA electronic annotation; ISS sequence or structural similarity

Genes annotated directly (2):
- NUDT22 (nudix hydrolase 22): enables, IEA
- NUDT14 (nudix hydrolase 14): enables, IDA (has input UDP-alpha-D-glucose(2-)) PMID:12429023; ISS; IBA; IEA
